Barrett Esophagus
Homo sapiens, miEAA, HMDD precursor

microRNAs (25):
- hsa-mir-223
- hsa-mir-375
- hsa-mir-145
- hsa-let-7a-1
- hsa-mir-141
- hsa-mir-196a-1
- hsa-mir-200a
- hsa-let-7a-2
- hsa-mir-205
- hsa-mir-21
- hsa-mir-143
- hsa-mir-93
- hsa-mir-486-1
- hsa-mir-203a
- hsa-mir-429
- hsa-mir-215
- hsa-mir-196a-2
- hsa-mir-192
- hsa-mir-25
- hsa-let-7a-3
- hsa-mir-200c
- hsa-mir-31
- hsa-mir-15b
- hsa-mir-106b
- hsa-mir-200b
